# Telomerase holoenzyme subunits

Organism: Homo sapiens
Source: HGNC gene groups

A reverse transcriptase complex that is essential for maintenance of telomeres. Catalytic subunit TERT and RNA template TERC are essential for telomerase activity, adding telomeric repeats (TTAGGG) at chromosome ends to compensate for the telomere loss that is caused by incomplete genome end replication Elongates the single-stranded G-rich 3' protruding ends of chromosomal DNA using TERC RNA as a template. WRAP53 (also known as TCAB1) binds to the CAB box in TERC and facilitates localization of the telomerase complex to Cajal bodies. In S-phase, telomerase holoenzyme complex is targeted from Cajal bodies to telomeres by binding of TERT to the shelterin subunit, ACD. References: PMID:20351177, PMID:33883742.

Members (7):
DKC1 GAR1 NHP2 NOP10 TERC TERT WRAP53

Identifier: HGNC group 3438
